Organism: Homo sapiens
Source: Enrichr library Rare Diseases GeneRIF ARCHS4 Predictions
Set type: genes associated with a disease
Resource: https://www.ncbi.nlm.nih.gov/gene/about-generif

Genes (200):
JARID2, ABHD12B, NPM1, LARGE2, ZNF121, NANOG, GINS2, CNMD, EEF1E1, U2SURP, QSER1, L1TD1, EIF2S3, TRIM71, VRK1, ZNF93, NDC1, UBE2N, BAG4, BUB1, RFC3, DPPA4, KPNA2, MDN1, DTL,
SUPT16H, MCM4, SKIL, SKA3, USP9X, SALL4, CENPE, HEATR1, POLR3G, SRSF7, LIN28B, FZD7, C13orf42, B3GNT7, SRSF3, SSB, ZNF281, PSAT1, SMARCC1, HHLA1, CHEK1, FANCD2, BRCA2, CCT8, CDC25A,
MIS18A, RAD51AP1, SINHCAF, ORC1, CSE1L, ILF2, GMNN, NUDT15, SEMA6A, PSIP1, SLC16A1, SET, UNG, NR6A1, HNRNPC, VSIG10, NUP107, PODXL, CCNC, ZSCAN10, HELLS, PRDM14, CRIPTO, HSPD1, RBMX,
H2AZ1, MCM3, NAE1, TRIML2, LIN28A, CRIPTO3, UGP2, HSP90AB1, VASH2, ZNF207, USP44, CLDN6, HNRNPA2B1, RPL39L, BEND3, BLM, ZFP42, WDHD1, ATAD5, IDH1, CENPU, PRDX3, STK26, EIF4E, RP11-240B13.2,
PRDX1, IGF2BP3, TTF2, BUB1B, PRPF40A, JADE1, HMGB3, ANKRD18CP, BCAT1, RP11-277E18.2, XRCC5, CDC6, TENT5B, TET1, HMGB1, UBE2G1, NUP54, NAA15, RIF1, RAN, WDR43, SRSF10, ANP32E, ZIC2, DEPDC1B,
MAD2L1, CD24, GINS1, CYP2S1, ARID2, MTA3, ZBTB44, SMC3, TMX1, RFC4, NLN, ABCE1, PHC1P1, KNTC1, HNRNPA1, MIS18BP1, TRIM59, TFAM, POU5F1, NANOGP8, SLC7A3, LDHB, DDX18, ARID3B, KIF20B,
BUB3, SALL2, CLSPN, CDC123, HAUS1, SNRPN, SLC39A10, PARPBP, SLC25A5, APELA, LARP7, DCAF13, DCP2, PHC1, GULP1, REST, HAUS6, RCC2, BARD1, DNAJA2, G3BP1, LYPLA1, TIMCC, SEPHS1, TERF1,
NASP, PSMA3, AASS, LSM12, TTK, LRRK1, NUP50, PPAT, MSH2, MMS22L, MCM5, AK4, C18orf54, CDCA7L, EPHA1, PARP1, PAICS, NOP58, ZNF732, VRTN, TMPO, NLGN4X, TLK1, RBPMS2, STRBP

Set: ICF syndrome
